hindbrain lateral wall
Mus musculus, Alliance of Genome Resources curated wild-type expression

Identifier: EMAPA:32912
Parent terms: part of hindbrain
Child terms with annotated genes: hindbrain ventricular layer (699); hindbrain basal plate (2795); hindbrain alar plate (5440); hindbrain marginal layer (26); hindbrain mantle layer (45)
Aspect: anatomical structure
Further genes annotated only to more specific terms: 6062

Genes expressed here (35):
- Alk (anaplastic lymphoma kinase): (TS17, RNA in situ) PMID:16458083
- Amer2 (APC membrane recruitment 2): (TS17, RNA in situ) PMID:20503382
- Ankk1 (ankyrin repeat and kinase domain containing 1): (TS22, immunohistochemistry) PMID:27166167; (TS25, immunohistochemistry) PMID:27166167
- Atoh1 (atonal bHLH transcription factor 1): (TS20, RNA in situ) PMID:7721778
- Dcc (DCC netrin 1 receptor): (TS20, RNA in situ) PMID:11387206
- En1 (engrailed 1): (TS17, immunohistochemistry) PMID:19940436
- Gdnf (glial cell line derived neurotrophic factor): (TS20, RNA in situ) PMID:8808409; (TS23, RNA in situ) PMID:8808409; 3 more
- Gpr85 (G protein-coupled receptor 85): (TS19, RNA in situ) PMID:15018813
- Hes6 (hairy and enhancer of split 6): (TS17, RNA in situ) PMID:10851137
- Id4 (inhibitor of DNA binding 4): (TS19, RNA in situ) PMID:8989524
- Isl1 (ISL1 transcription factor, LIM/homeodomain): (TS19, RNA in situ) PMID:8922421
- Kitl (kit ligand): (TS21, RNA in situ) PMID:1714375
- Lbx1 (ladybird homeobox 1): (TS23, RNA in situ) PMID:8645601
- Lhx2 (LIM homeobox protein 2): (TS20, RNA in situ) PMID:8817562
- Lmx1b (LIM homeobox transcription factor 1 beta): (TS19, RNA in situ) PMID:17151281
- Mab21l2 (mab-21-like 2): (TS17, RNA in situ) PMID:10556287
- Map3k12 (mitogen-activated protein kinase kinase kinase 12): (TS18, immunohistochemistry) PMID:15749080
- Marcksl1 (MARCKS-like 1): (TS17, RNA in situ) PMID:8700893
- Nbn (nibrin): (TS20, RNA in situ) PMID:10915761
- Ncam1 (neural cell adhesion molecule 1): (TS17, RNA in situ) PMID:7910552
- Nnat (neuronatin): (TS17, RNA in situ) PMID:7556909
- Otp (orthopedia homeobox): (TS17, RNA in situ) PMID:7913821
- Otx2 (orthodenticle homeobox 2): (TS21, immunohistochemistry) PMID:8887325
- Pax6 (paired box 6): (TS18, RNA in situ) PMID:7669696; (TS17, RNA in situ) PMID:7669696
- Phox2a (paired-like homeobox 2a): (TS17, RNA in situ) PMID:7910552; (TS19, immunohistochemistry) PMID:8922421
- Ran (RAN, member RAS oncogene family): (TS19, RNA in situ) PMID:11900983
- Robo1 (roundabout guidance receptor 1): (TS17, RNA in situ) PMID:17826360
- Rtl1 (retrotransposon Gaglike 1): (TS17, RT-PCR) PMID:33484574
- Sall1 (spalt like transcription factor 1): (TS20, RNA in situ) PMID:11404093
- Slit3 (slit guidance ligand 3): (TS19, RNA in situ) PMID:10349621
- Tbx20 (T-box 20): (TS20, RNA in situ) PMID:36325991; (TS19, RNA in situ) PMID:36325991
- Tle4 (transducin-like enhancer of split 4): (TS20, RNA in situ) PMID:8892234
- Tmem67 (transmembrane protein 67): (TS21, immunohistochemistry) PMID:22121117
- Tubb3 (tubulin, beta 3 class III): (TS22, immunohistochemistry) PMID:27166167; (TS25, immunohistochemistry) PMID:27166167
- Whrn (whirlin): (TS20, RNA in situ) PMID:16434480
